Organism: Drosophila melanogaster
Source: FlyEnrichr library GO Biological Process GeneRIF Predicted zscore
Set type: genes predicted for the term from their co-expression with genes already linked to it

Genes (37):
- 18w (18 wheeler)
- Ada2a (transcriptional Adaptor 2a)
- arm (armadillo)
- Brf (Brf RNA polymerase III subunit)
- Cad99C (Cadherin 99C)
- Cbp80 (cap binding protein 80)
- Chro (Chromator)
- ci (cubitus interruptus)
- Ctps (CTP synthase)
- disp (dispatched)
- Dlish (Dachs ligand with SH3s)
- Drice (Death related ICE-like caspase)
- ds (dachsous)
- ec (echinus)
- ed (echinoid)
- egg (eggless)
- Eogt (EGF-domain O-GlcNAc transferase)
- exd (extradenticle)
- gbb (glass bottom boat)
- Gli (Gliotactin)
- HDAC1 (Histone deacetylase 1)
- ihog (interference hedgehog)
- Inx2 (Innexin 2)
- Inx3 (Innexin 3)
- mth (methuselah)
- N (Notch)
- pzg (putzig)
- shg (shotgun)
- sinu (sinuous)
- smo (smoothened)
- tkv (thickveins)
- Tollo (tollo)
- Uba2 (Ubiquitin-like activating enzyme 2)
- uif (uninflatable)
- wg (wingless)
- wls (wntless)
- XNP (XNP)

Gene list: protein lipoylation (GO:0009249)
